Organism: Aspergillus nidulans FGSC A4
Source: Gene Ontology annotations
Aspect: molecular function
Evidence codes: IEA electronic annotation

Genes annotated directly (2):
- ANIA_05348: enables, IEA
- ANIA_06432 (uncharacterized protein): enables, IEA

GO term: alcohol-forming long-chain fatty acyl-CoA reductase (NADP+) activity
Catalysis of the reaction: a long-chain fatty acyl-CoA + 2 H+ + 2 NADPH = a long-chain primary fatty alcohol + CoA + 2 NADP+. A long-chain fatty acid has an aliphatic tail containing 13 to 22 carbons.
Identifier: GO:0102965
Parent terms: is a oxidoreductase activity, acting on the aldehyde or oxo group of donors, NAD or NADP as acceptor
